# 18974375-TableS4

Organism: Homo sapiens
Source: Harmonizome dataset GeneSigDB Published Gene Signatures
Set type: PubMedID
Association: gene-PubMedID associations by PubMedID of publication reporting gene signature
Measurement: association by data aggregation

Genes (40):
- ACSM1 (acyl-CoA synthetase medium chain family member 1)
- AGR2 (anterior gradient 2, protein disulphide isomerase family member)
- ASB4 (ankyrin repeat and SOCS box containing 4)
- BCAP29 (B cell receptor associated protein 29)
- C1QL1 (complement C1q like 1)
- CDC42BPA (CDC42 binding protein kinase alpha)
- CELP (carboxyl ester lipase pseudogene)
- CYP1A2 (cytochrome P450 family 1 subfamily A member 2)
- EXOC7 (exocyst complex component 7)
- FCAR (Fc alpha receptor)
- HOXA11 (homeobox A11)
- KRT19 (keratin 19)
- KRT7 (keratin 7)
- LILRA3 (leukocyte immunoglobulin like receptor A3)
- LILRA5 (leukocyte immunoglobulin like receptor A5)
- MGAT3 (beta-1,4-mannosyl-glycoprotein 4-beta-N-acetylglucosaminyltransferase)
- MMP7 (matrix metallopeptidase 7)
- MUC5B (mucin 5B, oligomeric mucus/gel-forming)
- MXD1 (MAX dimerization protein 1)
- MYCL (MYCL proto-oncogene, bHLH transcription factor)
- NDUFAF7 (NADH:ubiquinone oxidoreductase complex assembly factor 7)
- PDGFB (platelet derived growth factor subunit B)
- PDYN (prodynorphin)
- PTGER4P3 (prostaglandin E receptor 4 pseudogene 3)
- RNASE1 (ribonuclease A family member 1, pancreatic)
- SCNN1A (sodium channel epithelial 1 subunit alpha)
- SERPINB13 (serpin family B member 13)
- SEZ6L (seizure related 6 homolog like)
- SH2D1A (SH2 domain containing 1A)
- SIGLEC6 (sialic acid binding Ig like lectin 6)
- ST8SIA2 (ST8 alpha-N-acetyl-neuraminide alpha-2,8-sialyltransferase 2)
- SULT2A1 (sulfotransferase family 2A member 1)
- TACSTD2 (tumor associated calcium signal transducer 2)
- TBCD (tubulin folding cofactor D)
- TCF21 (transcription factor 21)
- TCL1B (TCL1 family AKT coactivator B)
- TRAT1 (T cell receptor associated transmembrane adaptor 1)
- TRMT1 (tRNA methyltransferase 1)
- WNT1 (Wnt family member 1)
- WSB1 (WD repeat and SOCS box containing 1)

Study: PMID:18974375
Link: http://genesigdb.org/genesigdb/signaturedetail.jsp?signatureId=18974375-TableS4
